integral component of organelle membrane
Homo sapiens, Harmonizome dataset COMPARTMENTS Text-mining Protein Localization Evidence Scores

The component of the organelle membrane consisting of the gene products that have some part that penetrates at least one leaflet of the membrane bilayer. This component includes gene products that are buried in the bilayer with no exposure outside the bilayer. (Gene Ontology, GO_0031301)

Set type: cellular component
Association: protein-cellular component associations from automated text-mining of biomedical literature
Measurement: association by text-mining

Genes (124):
- AFG3L2 (AFG3 like matrix AAA peptidase subunit 2)
- HLA-B (major histocompatibility complex, class I, B)
- TAPBP (TAP binding protein)
- PIGT (phosphatidylinositol glycan anchor biosynthesis class T)
- GPAA1 (glycosylphosphatidylinositol anchor attachment 1)
- SPG7 (SPG7 matrix AAA peptidase subunit, paraplegin)
- INSIG1 (insulin induced gene 1)
- INSIG2 (insulin induced gene 2)
- CALR (calreticulin)
- TAP2 (transporter 2, ATP binding cassette subfamily B member)
- HLA-A (major histocompatibility complex, class I, A)
- B2M (beta-2-microglobulin)
- PARL (presenilin associated rhomboid like)
- OMA1 (OMA1 zinc metallopeptidase)
- HLA-E (major histocompatibility complex, class I, E)
- CANX (calnexin)
- ERLIN2 (ER lipid raft associated 2)
- AMFR (autocrine motility factor receptor)
- TMUB1 (transmembrane and ubiquitin like domain containing 1)
- NDUFAF3 (NADH:ubiquinone oxidoreductase complex assembly factor 3)
- DNAJC12 (DnaJ heat shock protein family (Hsp40) member C12)
- SEC61A1 (SEC61 translocon subunit alpha 1)
- CLP1 (cleavage factor polyribonucleotide kinase subunit 1)
- GOLIM4 (golgi integral membrane protein 4)
- HLA-C (major histocompatibility complex, class I, C)
- PIGK (phosphatidylinositol glycan anchor biosynthesis class K)
- HMGCR (3-hydroxy-3-methylglutaryl-CoA reductase)
- ORM2 (orosomucoid 2)
- ARL6IP1 (ARL6 interacting reticulophagy regulator 1)
- TAPBPL (TAP binding protein like)
- NDUFAF4 (NADH:ubiquinone oxidoreductase complex assembly factor 4)
- ICMT (isoprenylcysteine carboxyl methyltransferase)
- VCP (valosin containing protein)
- REEP5 (receptor accessory protein 5)
- NDUFAF6 (NADH:ubiquinone oxidoreductase complex assembly factor 6)
- TRAM1 (translocation associated membrane protein 1)
- SNRPA1 (small nuclear ribonucleoprotein polypeptide A')
- NDUFAF5 (NADH:ubiquinone oxidoreductase complex assembly factor 5)
- YME1L1 (YME1 like 1 ATPase)
- RNF139 (ring finger protein 139)
- LCMT1 (leucine carboxyl methyltransferase 1)
- GOLGA5 (golgin A5)
- PIGL (phosphatidylinositol glycan anchor biosynthesis class L)
- SCAP (SREBF chaperone)
- NDUFAF2 (NADH:ubiquinone oxidoreductase complex assembly factor 2)
- CERT1 (ceramide transporter 1)
- PDIA3 (protein disulfide isomerase family A member 3)
- PBX2 (PBX homeobox 2)
- BCAP31 (B cell receptor associated protein 31)
- REXO1L1P (REXO1 like 1, pseudogene)
- KLRC1 (killer cell lectin like receptor C1)
- REEP1 (receptor accessory protein 1)
- SCD (stearoyl-CoA desaturase)
- HYOU1 (hypoxia up-regulated 1)
- KLRD1 (killer cell lectin like receptor D1)
- GET1 (guided entry of tail-anchored proteins factor 1)
- STOML2 (stomatin like 2)
- OSBP (oxysterol binding protein)
- KLRC2 (killer cell lectin like receptor C2)
- CD4 (CD4 molecule)
- SYVN1 (synoviolin 1)
- NHS (NHS actin remodeling regulator)
- ABCB9 (ATP binding cassette subfamily B member 9)
- CD48 (CD48 molecule)
- RCE1 (Ras converting CAAX endopeptidase 1)
- PITPNM1 (phosphatidylinositol transfer protein membrane associated 1)
- DNAJB9 (DnaJ heat shock protein family (Hsp40) member B9)
- PURB (purine rich element binding protein B)
- SELENOS (selenoprotein S)
- RHBDL1 (rhomboid like 1)
- ZFYVE1 (zinc finger FYVE-type containing 1)
- HEPH (hephaestin)
- ID4 (inhibitor of DNA binding 4)
- NDUFA9 (NADH:ubiquinone oxidoreductase subunit A9)
- NXT1 (nuclear transport factor 2 like export factor 1)
- COX10 (cytochrome c oxidase assembly factor heme A:farnesyltransferase COX10)
- NDUFS2 (NADH:ubiquinone oxidoreductase core subunit S2)
- ORMDL2 (ORMDL sphingolipid biosynthesis regulator 2)
- OPA1 (OPA1 mitochondrial dynamin like GTPase)
- CLN6 (CLN6 transmembrane ER protein)
- IMMT (inner membrane mitochondrial protein)
- NPAS4 (neuronal PAS domain protein 4)
- TBCE (tubulin folding cofactor E)
- PCTP (phosphatidylcholine transfer protein)
- FLAD1 (flavin adenine dinucleotide synthetase 1)
- DAD1 (defender against cell death 1)
- CKAP4 (cytoskeleton associated protein 4)
- SEC23B (SEC23 homolog B, COPII component)
- ORMDL1 (ORMDL sphingolipid biosynthesis regulator 1)
- TPP2 (tripeptidyl peptidase 2)
- NDUFS3 (NADH:ubiquinone oxidoreductase core subunit S3)
- ITPR3 (inositol 1,4,5-trisphosphate receptor type 3)
- PCDH8 (protocadherin 8)
- CD52 (CD52 molecule)
- KCNT1 (potassium sodium-activated channel subfamily T member 1)
- SEC63 (SEC63 protein translocation regulator)
- HLA-DPB1 (major histocompatibility complex, class II, DP beta 1)
- LAP3 (leucine aminopeptidase 3)
- CPSF3 (cleavage and polyadenylation specific factor 3)
- IRF1 (interferon regulatory factor 1)
- ATL1 (atlastin GTPase 1)
- ABCB6 (ATP binding cassette subfamily B member 6 (LAN blood group))
- H6PD (hexose-6-phosphate dehydrogenase/glucose 1-dehydrogenase)
- CD74 (CD74 molecule)
- STOM (stomatin)
- TIMM23 (translocase of inner mitochondrial membrane 23)
- HTRA2 (HtrA serine peptidase 2)
- ATP5PO (ATP synthase peripheral stalk subunit OSCP)
- PHB1 (prohibitin 1)
- TNS1 (tensin 1)
- THBD (thrombomodulin)
- BACE1 (beta-secretase 1)
- PDYN (prodynorphin)
- HSPA4 (heat shock protein family A (Hsp70) member 4)
- COG1 (component of oligomeric golgi complex 1)
- COPE (coat protein complex I subunit epsilon)
- OCRL (OCRL inositol polyphosphate-5-phosphatase)
- CLN3 (CLN3 lysosomal/endosomal transmembrane protein, battenin)
- IRF2 (interferon regulatory factor 2)
- GET3 (guided entry of tail-anchored proteins factor 3, ATPase)
- RPN1 (ribophorin I)
- TSHB (thyroid stimulating hormone subunit beta)
- SRPRA (SRP receptor subunit alpha)
- TRAC (T cell receptor alpha constant)
